GO term: inositol-1,3,4,5-tetrakisphosphate 6-kinase activity
Species: Xenopus laevis
Database: Gene Ontology annotations
Description: Catalysis of the reaction: 1D-myo-inositol 1,3,4,5-tetrakisphosphate + ATP = 1D-myo-inositol 1,3,4,5,6-pentakisphosphate + ADP + H+.
Identifier: GO:0000825
Synonyms: inositol 1,3,4,5-tetrakisphosphate 6-kinase activity
Parent terms: is a inositol tetrakisphosphate kinase activity
Aspect: molecular function
Evidence codes: ISS sequence or structural similarity

Genes annotated directly (1):
- itpk1.L (inositol-tetrakisphosphate 1-kinase L homeolog): enables, ISS
